Todarodes pacificus: curated Gene Ontology annotations
Source: UniProt-GOA
Evidence codes: IDA direct assay; ISS sequence or structural similarity; TAS traceable author statement

regulation of muscle contraction (biological process, GO:0006937)
- TM (Tropomyosin Tod p 1.0102): involved in, ISS

calcium ion binding (molecular function, GO:0005509)
- Q9BLG0 (Troponin C): enables, TAS PMID:11435133

protein homodimerization activity (molecular function, GO:0042803)
- TM: enables, ISS

retinal binding (molecular function, GO:0016918)
- RHO (Rhodopsin): enables, IDA PMID:17554166

membrane (cellular component, GO:0016020)
- RHO: located in, IDA PMID:17554166

plasma membrane (cellular component, GO:0005886)
- RHO: located in, ISS
